GO term: negative regulation of skeletal muscle tissue development
Species: Xenopus laevis
Database: Gene Ontology annotations
Description: Any process that stops, prevents, or reduces the frequency, rate or extent of skeletal muscle tissue development.
Identifier: GO:0048642
Synonyms: down regulation of skeletal muscle development; down-regulation of skeletal muscle development; downregulation of skeletal muscle development
Parent terms: is a negative regulation of striated muscle tissue development; is a regulation of skeletal muscle tissue development
Regulates: negatively regulates skeletal muscle tissue development
Aspect: biological process
Evidence codes: IMP mutant phenotype

Genes annotated directly (1):
- hes4.L (hes family bHLH transcription factor 4 L homeolog): acts upstream of or within, IMP PMID:16316406
